Organism: Mus musculus
Source: miEAA, miRWalk GO mature

microRNAs (14):
- mmu-miR-122-5p
- mmu-miR-124-3p
- mmu-miR-133a-3p
- mmu-miR-135a-5p
- mmu-miR-136-5p
- mmu-miR-15a-5p
- mmu-miR-16-5p
- mmu-miR-17-5p
- mmu-miR-181a-5p
- mmu-miR-1a-3p
- mmu-miR-20a-5p
- mmu-miR-301b-3p
- mmu-miR-340-5p
- mmu-miR-541-5p

microRNA set: GO0051233 spindle midzone
